L-Aspartic acid
Homo sapiens, Harmonizome dataset HMDB Metabolites of Enzymes

The L-enantiomer of aspartic acid. (Chemical Entities of Biological Interest Ontology, CHEBI_17053)

Link: http://www.hmdb.ca/metabolites/HMDB00191
Set type: metabolite
Association: protein-metabolite associations by manual literature curation
Measurement: association by literature curation

Genes (30):
- ACY1 (aminoacylase 1)
- ACY3 (aminoacylase 3)
- ADSS1 (adenylosuccinate synthase 1)
- ADSS2 (adenylosuccinate synthase 2)
- AGA (aspartylglucosaminidase)
- ASNS (asparagine synthetase (glutamine-hydrolyzing))
- ASPA (aspartoacylase)
- ASPDH (aspartate dehydrogenase domain containing)
- ASPG (asparaginase)
- ASPH (aspartate beta-hydroxylase)
- ASPNAT (aspartate N-acetyltransferase)
- ASRGL1 (asparaginase and isoaspartyl peptidase 1)
- ASS1 (argininosuccinate synthase 1)
- CAD (carbamoyl-phosphate synthetase 2, aspartate transcarbamylase, and dihydroorotase)
- DARS1 (aspartyl-tRNA synthetase 1)
- DARS2 (aspartyl-tRNA synthetase 2, mitochondrial)
- GAD1 (glutamate decarboxylase 1)
- GAD2 (glutamate decarboxylase 2)
- GLUD1 (glutamate dehydrogenase 1)
- GOT1 (glutamic-oxaloacetic transaminase 1)
- GOT1L1 (glutamic-oxaloacetic transaminase 1 like 1)
- GOT2 (glutamic-oxaloacetic transaminase 2)
- IL4I1 (interleukin 4 induced 1)
- LYZ (lysozyme)
- PAICS (phosphoribosylaminoimidazole carboxylase and phosphoribosylaminoimidazolesuccinocarboxamide synthase)
- RNASE1 (ribonuclease A family member 1, pancreatic)
- SLC16A10 (solute carrier family 16 member 10)
- SLC1A1 (solute carrier family 1 member 1)
- SLC25A12 (solute carrier family 25 member 12)
- SLC25A13 (solute carrier family 25 member 13)
